Organism: Homo sapiens
Source: Rat Genome Database Pathway Ontology annotations
Evidence codes: EXP inferred from experiment

Genes annotated directly (1):
- CYP3A4 (cytochrome P450 family 3 subfamily A member 4): EXP from SMPDB

Pathway: prednisone pharmacodynamics pathway
The pathway of prednisone-target interaction and of the biochemical or physiological responses to drug. The drug is particularly effective as an immunosuppressant. Genetic variations can cause differences in the response of the organism to the drug.
Identifier: PW:0001864
Parent terms: is a prednisone drug pathway
